Organism: Canis lupus familiaris
Source: Gene Ontology annotations
Aspect: biological process
Evidence codes: IEA electronic annotation

Genes annotated directly (2):
- LRRK2 (leucine rich repeat kinase 2): involved in, IEA
- OGDH (oxoglutarate dehydrogenase): involved in, IEA

GO term: tangential migration from the subventricular zone to the olfactory bulb
The migration of cells in the telencephalon from the subventricular zone to the olfactory bulb in which cells move orthogonally to the direction of radial migration and do not use radial glial cell processes as substrates for migration.
Identifier: GO:0022028
Synonyms: rostral migratory stream migration
Parent terms: is a telencephalon cell migration; part of olfactory bulb development
